Organism: Danio rerio
Source: Gene Ontology annotations
Aspect: biological process
Evidence codes: IBA biological aspect of ancestor; IEA electronic annotation; IEP expression pattern; IGI genetic interaction; IMP mutant phenotype; ISS sequence or structural similarity

Genes annotated directly (26):
- lepa (leptin a): acts upstream of or within, IMP PMID:22841760
- smo (smoothened, frizzled class receptor): acts upstream of or within, IMP PMID:12588855
- six1b (SIX homeobox 1b): acts upstream of or within, IMP PMID:17035528
- pcdh15b (protocadherin-related 15b): involved in, IEA
- ush2a (Usher syndrome 2A (autosomal recessive, mild)): acts upstream of or within, IMP PMID:31998945
- shha (sonic hedgehog signaling molecule a): acts upstream of or within, IGI with ZFIN:ZDB-GENO-010426-2, ZFIN:ZDB-GENO-980202-1194 PMID:12588855
- lepr (leptin receptor): acts upstream of or within, IMP PMID:22841760
- tmc2b (transmembrane channel-like 2b): involved in, IEP PMID:25114259
- atoh1a (atonal bHLH transcription factor 1a): acts upstream of or within, IMP PMID:17035528; IMP PMID:25568117
- mkks (MKKS centrosomal shuttling protein): acts upstream of or within, IGI with ZFIN:ZDB-MRPHLNO-060209-5, ZFIN:ZDB-MRPHLNO-080428-2 PMID:22446187
- msrb3 (methionine sulfoxide reductase B3): acts upstream of or within, IMP PMID:26505252
- dachb (dachshund b): acts upstream of or within, IMP PMID:17035528
- disp1 (dispatched RND transporter family member 1): acts upstream of or within, IMP PMID:12588855
- dacha (dachshund a): acts upstream of or within, IMP PMID:17035528
- tectb (tectorin beta): acts upstream of or within, IMP PMID:21829695
- pcdh15a (protocadherin-related 15a): involved in, IEA
- tlx2 (T cell leukemia homeobox 2): acts upstream of or within, IMP PMID:25568117
- pi4kb (phosphatidylinositol 4-kinase, catalytic, beta): involved in, ISS; IBA
- smpx (small muscle protein X-linked): acts upstream of or within, IMP PMID:34204426
- cep290 (centrosomal protein 290): acts upstream of or within, IGI with ZFIN:ZDB-MRPHLNO-060209-5, ZFIN:ZDB-MRPHLNO-080428-2 PMID:22446187
- lmo4la (LIM domain only 4-like a): acts upstream of or within, IMP PMID:37510276
- kif3b (kinesin family member 3B): acts upstream of or within, IGI with ZFIN:ZDB-GENO-120327-3, ZFIN:ZDB-MRPHLNO-120329-5 PMID:22308397; IMP PMID:22308397
- sox9a (SRY-box transcription factor 9a): acts upstream of or within, IGI with ZFIN:ZDB-GENO-980202-1565, ZFIN:ZDB-MRPHLNO-090422-7, ZFIN:ZDB-MRPHLNO-090422-8 PMID:19132125; IMP PMID:19132125; IMP PMID:25568117
- fgf8a (fibroblast growth factor 8a): acts upstream of or within, IMP PMID:16754885; IMP PMID:9007239
- sox2 (SRY-box transcription factor 2): involved in, IBA
- grhl1 (grainyhead like transcription factor 1): acts upstream of or within, IMP PMID:25896282

Further genes annotated to more specific terms (113):
- pax5 (paired box 5)
- cldnj (claudin j)
- atp11a (ATPase phospholipid transporting 11A)
- otol1a (otolin 1a)
- tomt (transmembrane O-methyltransferase)
- cul4a (cullin 4A)
- chrd (chordin)
- lhfpl5a (LHFPL tetraspan subfamily member 5a)
- arhgef11 (Rho guanine nucleotide exchange factor 11)
- neurod1 (neuronal differentiation 1)
- pdzd7b (PDZ domain containing 7b)
- fsta (follistatin a)
- slc26a2 (solute carrier family 26 member 2)
- tmem132e (transmembrane protein 132E)
- otog (otogelin)
- dcdc2b (doublecortin domain containing 2B)
- stm (starmaker)
- myo6b (myosin VIb)
- dla (deltaA)
- pogza (pogo transposable element derived with ZNF domain a)
- ush1c (Usher syndrome 1C)
- lrp5 (low density lipoprotein receptor-related protein 5)
- wfs1a (Wolfram syndrome 1a (wolframin))
- dlx3b (distal-less homeobox 3b)
- atp2b1a (ATPase plasma membrane Ca2+ transporting 1a)
- dctn2 (dynactin subunit 2)
- slc12a2 (solute carrier family 12 member 2)
- gata3 (GATA binding protein 3)
- npc2.1 (NPC intracellular cholesterol transporter 2, tandem duplicate 1)
- rbm24a (RNA binding motif protein 24a)
- rhoab (ras homolog gene family, member Ab)
- ift88 (intraflagellar transport 88 homolog)
- abcb6a (ATP binding cassette subfamily B member 6 (LAN blood group) a)
- ttc8 (tetratricopeptide repeat domain 8)
- igf1rb (insulin like growth factor 1b receptor)
- cldn7b (claudin 7b)
- msx3 (muscle segment homeobox 3)
- ush1ga (Usher syndrome 1Ga (autosomal recessive))
- tfap2a (transcription factor AP-2 alpha)
- foxj1b (forkhead box J1b)
- vdrb (vitamin D receptor b)
- sharpin (SHANK-associated RH domain interacting protein)
- kcng4b (potassium voltage-gated channel modifier subfamily G member 4b)
- epcam (epithelial cell adhesion molecule)
- apc (APC regulator of WNT signaling pathway)
- lmx1bb (LIM homeobox transcription factor 1, beta b)
- ptena (phosphatase and tensin homolog A)
- cops5 (COP9 signalosome subunit 5)
- phf8 (PHD finger protein 8)
- kif15 (kinesin family member 15)
- hnf1ba (HNF1 homeobox Ba)
- igf1ra (insulin like growth factor 1a receptor)
- psmc3 (proteasome 26S subunit, ATPase 3)
- ahi1 (Abelson helper integration site 1)
- pax8 (paired box 8)
- supt6h (SPT6 homolog, histone chaperone and transcription elongation factor)
- hmx3a (H6 family homeobox 3a)
- crbn (cereblon)
- vangl2 (VANGL planar cell polarity protein 2)
- npc1 (Niemann-Pick disease, type C1)
- s1pr2 (sphingosine-1-phosphate receptor 2)
- ttc4 (tetratricopeptide repeat domain 4)
- msx2b (muscle segment homeobox 2b)
- otogl (otogelin-like)
- fgf3 (fibroblast growth factor 3)
- odad4 (outer dynein arm docking complex subunit 4)
- drc4 (dynein regulatory complex subunit 4)
- pacsin1b (protein kinase C and casein kinase substrate in neurons 1b)
- otop1 (otopetrin 1)
- rgs18 (regulator of G protein signaling 18)
- tecta (tectorin alpha)
- lrrc23 (leucine rich repeat containing 23)
- slc44a4 (solute carrier family 44 member 4)
- tmc2a (transmembrane channel-like 2a)
- jag1b (jagged canonical Notch ligand 1b)
- stat3 (signal transducer and activator of transcription 3 (acute-phase response factor))
- ttc39c (tetratricopeptide repeat domain 39C)
- otomp (otolith matrix protein)
- myo6a (myosin VIa)
- pcsk7 (proprotein convertase subtilisin/kexin type 7)
- daw1 (dynein assembly factor with WD repeats 1)
- nbl1 (NBL1, DAN family BMP antagonist)
- pks1 (polyketide synthase 1)
- esrrgb (estrogen related receptor gamma b)
- wars1 (tryptophanyl-tRNA synthetase 1)
- otx1 (orthodenticle homeobox 1)
- mib1 (MIB E3 ubiquitin protein ligase 1)
- cdh11 (cadherin 11, type 2, OB-cadherin (osteoblast))
- ptenb (phosphatase and tensin homolog B)
- chd7 (chromodomain helicase DNA binding protein 7)
- hmx2 (H6 family homeobox 2)
- sox3 (SRY-box transcription factor 3)
- wls (Wnt ligand secretion mediator)
- myo7aa (myosin VIIAa)
- clrn2 (clarin 2)
- wwc1 (WW and C2 domain containing 1)
- dlx4b (distal-less homeobox 4b)
- b4galt5 (beta-1,4-galactosyltransferase 5)
- msx1b (muscle segment homeobox 1b)
- grxcr1a (glutaredoxin and cysteine rich domain containing 1 a)
- smad5 (SMAD family member 5)
- ttc36 (tetratricopeptide repeat domain 36)
- hoxb1b (homeobox B1b)
- wnt5b (wingless-type MMTV integration site family, member 5b)
- cdh2 (cadherin 2, type 1, N-cadherin (neuronal))
- nfe2 (nuclear factor, erythroid 2)
- esrrga (estrogen related receptor gamma a)
- camk2g1 (calcium/calmodulin dependent protein kinase II gamma 1)
- tbx1 (T-box transcription factor 1)
- irx1a (iroquois homeobox 1a)
- gsc (goosecoid)
- atg4b (autophagy related 4B, cysteine peptidase)
- shrprbck1r (sharpin and rbck1 related)

GO term: inner ear development
The process whose specific outcome is the progression of the inner ear over time, from its formation to the mature structure.
Identifier: GO:0048839
Parent terms: is a animal gross anatomical part developmental process; part of ear development
Child terms with annotated genes: inner ear morphogenesis (74); otolith development (53); inner ear receptor cell differentiation (37); semicircular canal development (18); otic vesicle development (42)
